BARX2 (BARX homeobox 2)
Homo sapiens, TFLink, small-scale evidence

Targets (1):
- ESR1 (estrogen receptor 1): inferred by curator [TRRUST]; PMID 29087512, 16636675
